PMC8346236-NIHMS1724355-supplement-6.xlsx-mAEC Up genes-Tead peaks-Unnamed 1
Homo sapiens, Enrichr library Rummagene signatures

Study: PMC8346236
Set type: gene sets mined from supplementary tables of open-access papers
Resource: https://rummagene.com/

Labelled up (21):
CFB, ELAPOR1, GRHL3, GUSB, IFIT1, IFIT1B, IGDCC4, KCNJ16, KLK10, PADI1, PPP1R14D, RPS13, S100A13, SLC37A1, SPDEF, ST8SIA6, TECPR1, TMEM200B, TMPRSS4, TPPP3, TRPM4
